# photosensitive

Organism: Homo sapiens
Source: Harmonizome dataset GeneRIF Biological Term Annotations
Set type: biological term
Association: gene-biological term associations from literature-supported statements describing functions of genes
Measurement: association by literature curation

Genes (8):
NEDD4L HLA-G MPLKIP NEUROD1 CRX BRD2 OPN4 RAX
